Compound: PHENYLSTIBONIC ACID
Species: Homo sapiens
Database: DGIdb

Targets (5):
- FEN1 (flap structure-specific endonuclease 1): DTC
- POLI (DNA polymerase iota): DTC
- POLK (DNA polymerase kappa): DTC
- TDP1 (tyrosyl-DNA phosphodiesterase 1): DTC
- VDR (vitamin D receptor): DTC
